mlxipl
Homo sapiens, Harmonizome dataset GeneRIF Biological Term Annotations

MLX interacting protein-like. This gene encodes a basic helix-loop-helix leucine zipper transcription factor of the Myc/Max/Mad superfamily. This protein forms a heterodimeric complex and binds and activates, in a glucose-dependent manner, carbohydrate response element (ChoRE) motifs in the promoters of triglyceride synthesis genes. The gene is deleted in Williams-Beuren syndrome, a multisystem developmental disorder caused by the deletion of contiguous genes at chromosome 7q11.23. [provided by RefSeq, Jul 2008] (NCBI Entrez Gene Database, 51085)

Set type: biological term
Association: gene-biological term associations from literature-supported statements describing functions of genes
Measurement: association by literature curation

Genes (3):
BUD13, MLXIPL, ZPR1
